# LMNA (lamin A/C)

Organism: Homo sapiens
Source: ChIP-Atlas target genes
Method: ChIP-seq peaks within 1 kb of the transcription start site, averaged over public experiments; at most 1,000 genes are listed

Genes ranked by mean peak score (1000):
MTRNR2L2, MTRNR2L8, RGPD2, RGPD1, USP17L5, USP17L30, USP17L29, USP17L28, USP17L27, USP17L26, USP17L25, USP17L24, WDR74, SNX16, PGK1, PIP4P2, POLR2J3, GBA1, POLDIP3, SIRT4, KMT2A, ITGB2, SSBP2, EIF2D, RCOR3,
NUF2, NOTCH2NLA, MTF2, FRA10AC1, KAT6A, NCBP3, NOTCH2NLC, B4GALT7, RPS7, NFE2L2, INTS12, GSTCD, TMEM41A, DCP1A, PAXBP1, CCDC88A, MED23, DPY19L4, OSMR, STX16, SMARCD2, STX6, STX18, RAD54L2, NOTCH2NLB,
MRPL44, PEX3, ADAT2, ZCCHC4, NOTCH2, RBBP5, ZNF76, CYP4F11, CTNNB1, NDUFS7, KDM1A, AURKAIP1, TBPL1, DRG2, CSRNP1, FRG1, DCAF10, SYN1, SLC39A13, PSMF1, AXL, COLEC12, TMEM242, DRAP1, C11orf68,
SSBP1, SF3A3, ATR, XTBD1, GTF3C3, PLEKHM3, GTF2H2C_2, SH3BP4, H4C11, GTF2H2, USP17L15, STAT6, FOXJ3, LY6K, ZNF398, ARHGEF1, USP30, KDM3B, CASC3, SLC45A4, GTF2H2C, LRRC37A3, ACSF3, SEC13, CALM1,
NSFL1C, ZNF341, NBN, COX16, AGK, ALG10B, KANSL1, NFKBIA, FANK1, TRIP4, TBC1D13, NOXA1, YAP1, ARL8B, OPA1, WTIP, SLX9, BNIP1, USPL1, HMGB1, RBM45, MRPS31, WDR11, H4C12, PAFAH2,
ALG10, TAGLN2, ADPRS, PRKAB2, CHD1L, ZNF579, MAN2C1, KMT2D, TDRD7, S100A2, COPS7B, RHOT2, TOMM22, DLC1, ANKRD40, PARP2, DUS1L, CRBN, NME1-NME2, NME1, KCNH1, UBE2J2, ARK2N, SKIL, GFER,
CDH11, TMEM222, SH3GL1, LGR6, DSTYK, CLTC, USP17L22, USP17L20, MRPL40, FAM227B, DTWD1, ARHGEF12, PXK, TSKU, ZBTB45, RPL37, USP15, ZSCAN12, C18orf21, DMAP1, POLR2J2, TRIB1, SCRIB, MKRN2, FNTA,
SRRM3, H4C15, H4C14, DNAJC11, CCDC59, LNPEP, TCF12, SLC44A1, HES1, TBC1D19, MRPL21, IGHMBP2, TOP3B, MAPK1IP1L, SNAP47, JMJD4, TMEM68, TGS1, INMT, NFAT5, PRKCE, STAT1, SMAD7, SMIM8, GPR39,
TEFM, SPRED2, DDX46, HIRA, TSLIG3B, TRIM13, CPSF1, COL7A1, CSF1, ATP5MJ, ZBTB39, NELFB, HNRNPH1, CDK5RAP1, YTHDF2, SLC24A1, INTS14, MRPL39, METTL9, MAML3, GNB2, ANKRD46, ZNF425, TTI2, HRH1,
NPAS4, ZNF609, MRPL3, GORASP2, UQCC6, THEM4, KANSL3, ZNF148, TTC21B, GTPBP3, SMAD3, DDX1, PPP6R1, ATP5MC2, TATDN3, NSL1, RRP8, ILK, UCHL5, RO60, USP3, TADA1, SNX19, NREP, LMO7,
CLK3, MTRNR2L9, NLE1, ATXN7L1, PHIP, BRWD1, STAT3, LIG4, ABHD13, GOT2, LRRC59, INTS1, CIPC, RAB12, CYP4V2, TRAF6, RAG1, NDUFS3, KBTBD4, DDX18, RABGGTA, BEND3, KRTAP1-5, SEMA3C, ZNF236,
ERCC6L2, KLLN, VPS37D, GAP43, RFK, KMT2C, TCTN3, BCL9L, CD63, TUBGCP3, CDC73, SAAL1, ZC3H6, RFFL, GPR85, COQ8B, AP4E1, FOXN3, ADGRE5, BOD1L1, ATAD2B, TGFBR2, TMEM114, ZER1, LTBR,
MAF1, LTBP2, VWA8, TSEN15, CCNC, INTS15, TMSB4Y, RASGRP3, MAP3K7CL, ZNF770, ANKRD36C, ANO8, ANKRD36, ANKAR, FLOT1, ZMPSTE24, TACO1, INPP5E, GEMIN7, ANKH, PRPF18, FAM3C, EXOC2, POLR3B, PTEN,
GCLM, RBM25, COL12A1, FAM133B, SLC35B2, NECAP2, SAR1B, KRTAP2-4, OTUD7B, MTIF2, BMS1, SMG8, ZNF746, RPL38, STOML2, RAPGEF1, LSG1, SOD2, NOTCH1, RNF214, PCSK7, RPS3A, DIAPH1, PPIP5K2, GIN1,
SELENOH, IST1, RAPH1, TOR1AIP1, SNRPD1, KDSR, DNAJB2, RMND1, DCPH1, RICTOR, TGFB1, SCAF8, UBE2F, C10orf88, SRXN1, BHLHE40, MRPL16, EIF3F, ARHGAP22, HSPE1-MOB4, HSPE1, HSPD1, TGFBR3, COMMD2, WDR36,
FZD1, CD55, RTTN, MOB4, TIMM10, ACBD6, ZNF212, PTX3, CIZ1, ASF1A, CYSLTR2, AGXT2, WIZ, TMEM65, ZSCAN9, ZYX, ZNF768, WASL, POLR2J, EDC4, GPR68, SSH1, ZBTB7A, PRICKLE4, FRS3,
JMJD1C, ELAC1, UTP3, TRAM1, BOLA3, SYNC, PDS5A, NDUFAB1, TUT1, MRPS18C, HELQ, DRAM1, COG2, E2F6, FOXP1, C17orf75, ATXN7L2, VPS13D, TMA16, PABPC4, ZBTB38, YJU2, FLI1, YARS1, S100PBP,
BRD7, PPP5D1P, CALM3, MB21D2, PHF21A, ZBTB40, RUFY2, AP3S2, CCDC97, ADPGK, CAB39, CSNK2A2, TBC1D9B, INO80C, IFT56, RIN1, ZNF165, MIDEAS, COXFA4, KIF21A, NSUN4, CPA4, MNAT1, LDB2, AAR2,
GFM1, PYURF, PIGY, HERC3, WTAP, TSPAN10, NPLOC4, SMARCC2, KHK, C12orf57, SPHK2, RPL18, DYNLT2, STK24, ERMARD, KCTD6, ARL14EP, STEAP2, KMT5B, EMILIN1, TTC4, NDUFC2-KCTD14, NDUFC2, HUS1, STK40,
XRN1, TSFM, CCNL1, PSMG3, BOLA2, PXYLP1, SLC25A51, MTERF1, SLC9B1, H4C3, ARHGAP29, SMARCD1, ME1, KCNMA1, TMEM119, TCF4, SSRP1, NDUFA10, GARS1, DRC8, SLC35E2A, EEF1AKMT2, SPOP, NAB1, KRAS,
FBXO4, FHIP2A, SASH1, PSMD6, EIF1AD, BANF1, KLF3, GNAI2, COX7A2, ITGB3BP, EFCAB7, SYT7, SECISBP2L, HNRNPA1L2, LIMA1, KLHDC2, DHX8, STAU1, LYST, RHEB, PCID2, CUL4A, COPS9, NUCKS1, IBA57,
ATPAF1, JAK2, CCAR2, SH2B1, RINT1, PIK3R1, AQR, NR1H3, ACP2, RUVBL1, PARL, EEFSEC, PCBP2, GPRC5A, MRPL1, DR1, PRSS27, FBXO22, SLC25A45, PUM2, NDST1, NSA2, GFM2, EIF4A2, SOCS5,
C8orf33, PCOLCE, AVPI1, SNX24, MRPS14, H4C8, QTMAN, SLC35A3, RBM28, TBL1XR1, TERF2, SMN2, SMN1, SDHAF3, MRPS33, DENND6B, POFUT1, PLAGL2, RSAD1, OXR1, MTMR9, ZFP62, ETS1, CYREN, AMOTL2,
RPS20, CAPRIN1, HEXIM2, PTPRM, TOB2, SYTL2, QDPR, INTS4, KEAP1, HEMK1, PLEKHG4, MDC1, DPH7, NDUFAF1, NBPF1, CEP120, SLX1B, SLX1A, BOLA2B, CENPS-CORT, CENPS, ENAH, ZNF639, PRRC2B, PLCB1,
VPS9D1, BRIX1, USP12, YBEY, MCM3AP, EP400, CDC42EP4, EEIG2, PLD1, PDCD1LG2, MED4, ISG20, CTNNA1, SUGCT, PRDX1, MPLKIP, SPACA6, TEX261, MRPS23, LPGAT1, API5, STARD4, DHRS3, ATRN, SLC35E2B,
MRPS2, HEPACAM, EIF3G, PIERCE1, ATF3, BRD2, ZNF3, RBM17, NRF1, RBSN, CHMP6, VPS4A, PCBD2, CDC16, ULK2, POGZ, BUD13, PPP1CC, ZFYVE9, WASHC2C, THUMPD1, CRIM1, TM9SF3, TLN1, CREB3,
CREB1, FAIM, CEBPA, AARS2, ZNF621, TWIST1, SEMA3A, SURF6, TRMT2A, RARS1, RANBP1, PRIM2, MRPL28, GPAT4, C2CD5, AKT3, SIRAL2, BLOC1S6, PHLDB1, DGKZ, PRRC2A, PPP3CB, TTC5, DYRK1A, HS1BP3,
FAM53C, CDC25C, MAPK8IP3, MRPS15, SGCE, PEG10, HNRNPD, HIPK3, PTPN14, ROBO3, POLR1H, BRWD3, INKA2, DDX20, PRTG, LACTB, RFX3, MITD1, NCOA7, SENP1, PFKM, U2SURP, STOML1, RNF19A, TVP23B,
JUND, GTF2H4, MLLT1, COX19, SMG7, SLC25A21, NUP54, NOP16, HIGD2A, ZZZ3, MAP2, ERLIN2, CREB5, CAPS2, INSR, ANK1, KRT80, FEM1B, CEP135, UNC5B, TUBB2A, PRSS12, MET, SNX7, RWDD3,
NIBAN2, EMC4, WDFY1, SRSF11, IKZF5, ACADSB, HBP1, TAS1R1, NOL9, DUSP6, SAMD4B, PAN3, MMAA, RPL27, BCL3, POGK, ASB6, CYP1B1, RIMBP3C, RIMBP3B, NIPSNAP2, EPS15, SNRPE, IRF2, TRDMT1,
PDCD6IP, AP5B1, TUT7, SRF, NEDD4, DOCK7, BAZ2A, IGF1R, EPS8, BOLA2-SMG1P6, BEST3, SMIM12, REXO4, RRP15, NFYB, ZNF783, DAB2, KCTD18, PSMA1, LOXL2, KLHL20, INTS5, MMP2, ANKS6, KIAA0232,
GPCPD1, THAP12, GVQW3, SYNJ2, SLC2A3, TEAD1, LARP1B, THOC1, MARCHF7, ABHD2, USP4, MYLK, GPBP1, TBL1X, SENP6, LSM11, AMOTL1, PPP1R18, PRADC1, MAST2, TNPO1, NOC3L, TNFRSF12A, R3HCC1, PPCDC,
ADGRL1, WASHC2A, PDCD6, DNAJC2, UBE2J1, RIF1, EEF2K, CAPN1, UBE2B, POMZP3, CDKL3, ENOSF1, CAV1, RUFY1, MSRB2, MEMO1, CDKN2C, SF3B6, FAM228B, CASP4, OST4, ERCC1, PPP6C, BCAP29, TSPAN14,
SCNM1, NUP214, LYSMD1, TP53BP2, TNFAIP3, RCOR1, GTF3C5, ZNF280D, STMP1, SNX30, GET4, PYGO2, LOC101928120, MAN1C1, ERAP1, ELK4, NR3C1, TAMM41, SMYD2, LSS, ERN1, ATXN2L, SIRT1, SRGAP1, SNRPB,
DYRK4, MLEC, KRTAP4-9, NFIX, MTRNR2L10, POFUT3, ARHGEF11, NMNAT1, LZIC, LRRFIP1, CSPP1, ARFGEF1, SSC5D, PPP1R3C, CRKL, TAB1, SYT14, LDAH, ANAPC5, PPP4R3B, DHRS13, ZFAND4, WDR70, TOMM6, EPB41L5,
DEF8, B4GALT1, CDC42EP5, ZNF786, KDM3A, SLC35B1, MED13L, WBP1L, TMEM17, HNRNPA3, FXN, C1orf53, LARS2, COPS4, CALM2, HERC5, ZBTB2, SCAND1, CLCF1, KRR1, HIF1AN, ATAD2, SP3, RSU1, IFT88,
GRAMD1A, RIMBP3, MCM7, AP4M1, TP53I3, RNF6, OGT, IQSEC3, FOXK1, FCHSD2, DNAJC24, DCDC1, CDIPT, ALDOA, TSEN54, SPRED1, CASKIN2, TMEM170A, LMNB1, AAAS, TEAD3, SNX18, IPO4, DISC1, SMCO4,
PUS1, POLG, GTF2IRD2B, AFF1, NDRG2, CLIP2, CHI3L2, MTMR10, LRRC40, SRRT, FOXO3, CNEP1R1, ATL2, RAB30, KMT2B, CCN2, ZNF461, VIRMA, JRK, RDX, GLIS2, CUL3, ZDHHC17, IDE, ATG101,
SKIDA1, DCLRE1B, AP4B1, ZNF408, TSHZ3, PSMD3, PCGF5, NCSTN, COPA, ARHGAP1, REEP5, DGAT1, TRIP12, BAG3, UBE2L3, PIKFYVE, SLC33A1, SECISBP2, ERCC5, LOC100996750, KRTAP4-7, GMFB, CLUH, PRKAG2, SMPD4,
PXT1, MZT2B, KCTD20, ZSCAN22, PSD3, LTBP1, TRA2B, ARID1A, TFAP4, SPRYD7, BRF2, SPPL2A, SOCS2, NEBL, ITGA4, FBXO36, DCTN6, UNC50, COA5, SLC39A3, ATIC, ZNF384, COPS8, CCDC110, UEVLD
